Organism: Homo sapiens
Source: Enrichr library PFOCR Pathways 2023
Set type: genes read from a pathway figure of a published paper
Resource: https://pfocr.wikipathways.org/

Genes (12):
EGF, FGF2, HGF, IGF1, IL1B, MIF, MTOR, PGF, TF, TGFA, TRF, VHL

Set: PMC3743449 F5
Study: PMC3743449
